GO term: glutathione import into mitochondrion
Species: Macaca mulatta
Database: Gene Ontology annotations
Description: The process in which glutathione is transported from the cytosol into the mitochondrial matrix.
Identifier: GO:0160007
Parent terms: is a glutathione transmembrane transport
Aspect: biological process
Evidence codes: IEA electronic annotation

Genes annotated directly (1):
- SLC25A39 (solute carrier family 25 member 39): involved in, IEA
